GO term: negative regulation of opioid receptor signaling pathway
Species: Mus musculus
Database: Gene Ontology annotations
Description: Any process that stops, prevents or reduces the frequency, rate or extent of opioid receptor signaling pathway.
Identifier: GO:2000475
Synonyms: negative regulation of opioid receptor signalling pathway
Parent terms: is a negative regulation of G protein-coupled receptor signaling pathway; is a regulation of opioid receptor signaling pathway
Regulates: negatively regulates G protein-coupled opioid receptor signaling pathway
Aspect: biological process
Evidence codes: ISO sequence orthology

Genes annotated directly (1):
- Arrb2 (arrestin, beta 2): involved in, ISO
